RFC5
Homo sapiens, Harmonizome dataset MSigDB Cancer Gene Co-expression Modules

replication factor C (activator 1) 5, 36.5kDa. The elongation of primed DNA templates by DNA polymerase delta and DNA polymerase epsilon requires the accessory proteins proliferating cell nuclear antigen (PCNA) and replication factor C (RFC). RFC, also named activator 1, is a protein complex consisting of five distinct subunits of 140, 40, 38, 37, and 36 kD. This gene encodes the 36 kD subunit. This subunit can interact with the C-terminal region of PCNA. It forms a core complex with the 38 and 40 kDa subunits. The core complex possesses DNA-dependent ATPase activity, which was found to be stimulated by PCNA in an in vitro system. Alternative splicing results in multiple transcript variants. A related pseudogene has been identified on chromosome 9. [provided by RefSeq, May 2011] (NCBI Entrez Gene Database, 5985)

Link: http://www.broadinstitute.org/gsea/msigdb/cards/MORF_RFC5
Set type: co-expressed gene
Association: gene-gene associations by co-expression of genes across collections of microarray samples
Measurement: gene expression by microarray or RNA-seq

Genes (76):
AFF2, AMFR, ARHGAP11A, ATRX, BRCA1, C1orf216, CAMK2G, CCNF, CEP135, CHD9, CLPX, COLQ, CRHR1, CSTF3, CYP11A1, DNAJC16, DPT, EIF5B, EP400, ERAL1, FDXR, FOSL1, FRYL, GLE1, GPR15,
GRIK5, GRIP2, GTF2H3, HABP4, IPCEF1, JRK, KANK2, KAZN, KRT33A, KRT86, KYAT1, LPGAT1, MLN, MMACHC, MPHOSPH6, MUTYH, MYC, NCKIPSD, NFRKB, NFX1, NKRF, NOAZFP, NUDT13, PAX7, PAXIP1,
PHF10, PLEKHB1, POLA1, POLR2K, PPP5C, RFC5, RUNX1, SCAMP1, SIGMAR1, SLC16A5, SLC2A1, SLC4A3, SMG1, SYNJ2, TAF12, TAF2, TAF5, TNFRSF25, TPP2, TRIM27, TTI1, UBE2V2, UBE4B, WDR62, ZBTB14,
ZNF200
